Organism: Xenopus laevis
Source: Xenbase phenotype annotations

Genes whose perturbation gives this phenotype (2):
- rmnd5a.S (required for meiotic nuclear division 5 homolog A S homeolog): morpholino injection PMID:35543155
- rmnd5a.L (required for meiotic nuclear division 5 homolog A L homeolog): morpholino injection PMID:35543155

Phenotype: abnormal palatoquadrate
Abnormality of palatoquadrate.
Identifier: XPO:0101191
Synonyms: abnormality of palatoquadrate
